Organism: Homo sapiens
Source: Harmonizome dataset DisGeNET Gene-Disease Associations
Set type: disease
Association: gene-disease associations curated from genetic association studies
Measurement: genetic association by data aggregation from genome-wide association and other genetic association studies

Genes (12):
AGXT, ASCL1, EGFR, ERG, FOXG1, GPX1, IL17A, JAK2, KCNQ2, KCNQ3, SCN1A, SOD2

Gene list: Subacute Bacterial Endocarditis
Link: https://www.disgenet.org/browser/0/1/0/C0014122
